Transcription factor: Klf9 (Kruppel-like transcription factor 9)
Species: Mus musculus
Database: DoRothEA
Confidence scale: A (highest, curated) to E (lowest, predicted from motifs or co-expression)

Confidence C, positive mode of regulation (68):
Fcho1, Tnk2, Ncor2, Phldb1, Arhgef2, Afap1, Phc2, Iffo2, Foxo3, Mafk, Sash1, Tbc1d24, Ampd2, Pcbp3, Synj2, Sec14l1, Lfng, Nfic, Bcar1, Slc4a2, Fgfr3, Cmip, Egfr, Per1, Samd11,
Rap1gap, Sh3bp2, Macf1, Shroom2, Mef2d, Triobp, Ncs1, Apbb2, Vav2, Nfatc2, Iqsec1, Tacc1, Arid5b, Gprc5b, Actn1, Rab11fip4, Sh3kbp1, Por, Hpcal1, Sh3tc1, Aspscr1, Jade2, Ccdc33, Rgs12, Dgkz,
Ephb4, Gsn, Tns2, Rxra, Plec, Nhsl3, Tns1, Ece1, Cachd1, Nadk, Pkm, Ephb3, Tsc22d3, Pou3f2, Fyn, Agrn, Hivep3, Med15
